Inh L2 PVALB FRZB - Brain
Homo sapiens, Enrichr library HuBMAP ASCTplusB augmented 2022

Set type: marker genes of a cell type
Resource: https://hubmapconsortium.github.io/ccf-asct-reporter/

Genes (103):
- RBFOX1 (RNA binding fox-1 homolog 1)
- SSTR3 (somatostatin receptor 3)
- SLC4A10 (solute carrier family 4 member 10)
- SLC6A7 (solute carrier family 6 member 7)
- GPR26 (G protein-coupled receptor 26)
- HTR5A (5-hydroxytryptamine receptor 5A)
- VSNL1 (visinin like 1)
- SYT5 (synaptotagmin 5)
- EIF4E1B (eukaryotic translation initiation factor 4E family member 1B)
- PCP4L1 (Purkinje cell protein 4 like 1)
- SELPLG (selectin P ligand)
- GDA (guanine deaminase)
- CREG2 (cellular repressor of E1A stimulated genes 2)
- GRM5 (glutamate metabotropic receptor 5)
- SV2B (synaptic vesicle glycoprotein 2B)
- SELENOP (selenoprotein P)
- MEPE (matrix extracellular phosphoglycoprotein)
- GRIN2A (glutamate ionotropic receptor NMDA type subunit 2A)
- HTR4 (5-hydroxytryptamine receptor 4)
- CHD5 (chromodomain helicase DNA binding protein 5)
- PHF24 (PHD finger protein 24)
- ALDH6A1 (aldehyde dehydrogenase 6 family member A1)
- FAM163B (family with sequence similarity 163 member B)
- SNAP25 (synaptosome associated protein 25)
- SVOP (SV2 related protein)
- MPPED1 (metallophosphoesterase domain containing 1)
- WIF1 (Wnt inhibitory factor 1)
- ABCC12 (ATP binding cassette subfamily C member 12)
- SLC12A5 (solute carrier family 12 member 5)
- LRTM2 (leucine rich repeat transmembrane protein 2)
- SERTM1 (serine rich and transmembrane domain containing 1)
- KCNC2 (potassium voltage-gated channel subfamily C member 2)
- GABRA4 (gamma-aminobutyric acid type A receptor subunit alpha4)
- KRT222 (keratin 222)
- PTPRT (protein tyrosine phosphatase receptor type T)
- MCHR2 (melanin concentrating hormone receptor 2)
- SLC9A9 (solute carrier family 9 member A9)
- LL0XNC01-16G2.1
- CBLN4 (cerebellin 4 precursor)
- GAD2 (glutamate decarboxylase 2)
- CAMK2A (calcium/calmodulin dependent protein kinase II alpha)
- CLEC2L (C-type lectin domain family 2 member L)
- AK5 (adenylate kinase 5)
- ERICH3 (glutamate rich 3)
- CABP1 (calcium binding protein 1)
- RASSF4 (Ras association domain family member 4)
- ANO3 (anoctamin 3)
- NWD2 (NACHT and WD repeat domain containing 2)
- SLC60A1 (solute carrier family 60 member 1)
- SMIM43 (small integral membrane protein 43)
- HS6ST3 (heparan sulfate 6-O-sulfotransferase 3)
- HTR2A (5-hydroxytryptamine receptor 2A)
- CCK (cholecystokinin)
- CHRM1 (cholinergic receptor muscarinic 1)
- DRD5 (dopamine receptor D5)
- SYNPR (synaptoporin)
- RGS5 (regulator of G protein signaling 5)
- HCN1 (hyperpolarization activated cyclic nucleotide gated potassium channel 1)
- PACSIN1 (protein kinase C and casein kinase substrate in neurons 1)
- KCNT1 (potassium sodium-activated channel subfamily T member 1)
- HPCA (hippocalcin)
- OR14I1 (olfactory receptor family 14 subfamily I member 1)
- ACSL6 (acyl-CoA synthetase long chain family member 6)
- RBP4 (retinol binding protein 4)
- QTMAN (queuosine-tRNA mannosyltransferase)
- PTPN5 (protein tyrosine phosphatase non-receptor type 5)
- PAQR8 (progestin and adipoQ receptor family member 8)
- GABRA5 (gamma-aminobutyric acid type A receptor subunit alpha5)
- CDH9 (cadherin 9)
- C11orf87 (chromosome 11 open reading frame 87)
- CARTPT (CART prepropeptide)
- CBLN2 (cerebellin 2 precursor)
- GPR88 (G protein-coupled receptor 88)
- JAKMIP1 (janus kinase and microtubule interacting protein 1)
- CPNE6 (copine 6)
- SOHLH1 (spermatogenesis and oogenesis specific basic helix-loop-helix 1)
- VWC2L (von Willebrand factor C domain containing 2 like)
- KCNS2 (potassium voltage-gated channel modifier subfamily S member 2)
- OR2L13 (olfactory receptor family 2 subfamily L member 13)
- RUNDC3A (RUN domain containing 3A)
- RP11-707M1.1
- RAPGEF4 (Rap guanine nucleotide exchange factor 4)
- TCEAL6 (transcription elongation factor A like 6)
- RFPL1 (ret finger protein like 1)
- C4orf50 (chromosome 4 open reading frame 50)
- CAMK2B (calcium/calmodulin dependent protein kinase II beta)
- TMEM130 (transmembrane protein 130)
- NPY5R (neuropeptide Y receptor Y5)
- SCN2B (sodium voltage-gated channel beta subunit 2)
- CACNG3 (calcium voltage-gated channel auxiliary subunit gamma 3)
- SYN2 (synapsin II)
- RXFP1 (relaxin family peptide receptor 1)
- GABRA1 (gamma-aminobutyric acid type A receptor subunit alpha1)
- NGB (neuroglobin)
- VSTM2A (V-set and transmembrane domain containing 2A)
- VIP (vasoactive intestinal peptide)
- JCAD (junctional cadherin 5 associated)
- SLC1A2 (solute carrier family 1 member 2)
- TAFA1 (TAFA chemokine like family member 1)
- DLGAP2 (DLG associated protein 2)
- CAMK1G (calcium/calmodulin dependent protein kinase IG)
- RPH3A (rabphilin 3A)
- CTXN3 (cortexin 3)
